Organism: Xenopus laevis
Source: Alliance of Genome Resources disease annotations
Evidence codes: IEA electronic annotation

Associated genes (3):
- evc.L (EvC ciliary complex subunit 1 L homeolog): implicated via orthology, IEA based on EVC (Hsa)
- evc2.L: implicated via orthology, IEA based on EVC2 (Hsa)
- wdr35.S (WD repeat domain 35 S homeolog): implicated via orthology, IEA based on WDR35 (Hsa)

Disease: Ellis-Van Creveld syndrome
A syndrome characterized by short limbs, short ribs, postaxial polydactyly, dysplastic nails and teeth, and in many patients congenital cardiac defects that has material basis in homozygous or compound heterozygous mutation in either the EVC or EVC2 gene on chromosome 4p16.2.
Identifier: DOID:12714
Synonyms: Chondroectodermal Dysplasia; chondroectodermal dysplasias; Ellis-Van Creveld dysplasia; EVC; mesoectodermal dysplasia; mesoectodermal dysplasias
Parent terms: is a autosomal recessive disease; is a ectodermal dysplasia; is a osteochondrodysplasia
